# PMC10388730__F6

Organism: Homo sapiens
Source: Harmonizome dataset PFOCR Pathway Figure Associations 2024
Set type: pathway
Association: protein-pathway associations extracted from figures in published literature
Measurement: association by literature curation

Influence of cold-stimulated adipocyte supernatant on the expression of adhesion-related molecules in Schwann cell line (Pathway Figure Optical Character Recognition, )

Genes (21):
TNF, RAF1, FLNA, JUND, HP, NLK, MPI, SRF, DAXX, FAS, TRAF2, CD14, MAX, MAK, COIL, EGF, CRKL, TRAF6, TAB2, ECSIT, BDNF

Study: PMC10388730
Link: https://pfocr.wikipathways.org/figures/PMC10388730__F6.html
